Organism: Homo sapiens
Source: miEAA, NPInter mature

microRNAs (1):
hsa-miR-410-3p

microRNA set: AC073641.2
